Disease: Mullerian aplasia and hyperandrogenism
Species: Homo sapiens
Database: Rat Genome Database disease ontology annotations
Description: A disorder of sexual development characterized by primary amenorrhea, an underdeveloped or absent uterus, and clinical hyperandrogenism that has material basis in heterozygous mutation in the WNT4 gene on chromosome 1p36.12.
Identifier: DOID:0111526
Synonyms: Mullerian duct failure and hyperandrogenism; WNT4 deficiency
Parent terms: is a autosomal dominant disease; is a hyperandrogenism; is a disorder of sexual development
Evidence codes: EXP inferred from experiment; IAGP association of genotype and phenotype

Genes annotated directly (1):
- WNT4 (Wnt family member 4): EXP from CTD; IAGP from ClinVar; IAGP from OMIM; 3 more
